Organism: Macaca mulatta
Source: Gene Ontology annotations
Aspect: biological process
Evidence codes: IEA electronic annotation

Genes annotated directly (2):
- EPX (eosinophil peroxidase): involved in, IEA
- LPO (lactoperoxidase): involved in, IEA

GO term: thiocyanate metabolic process
The chemical reactions and pathways involving thiocyanate, the anion of thiocyanic acid, a toxic cyanide derivative commonly formed as a by-product in the production of gas for fuel, coke, and substances for chemical industries.
Identifier: GO:0018969
Synonyms: thiocyanate metabolism; thiocyanic acid metabolic process; thiocyanic acid metabolism
Parent terms: is a sulfur compound metabolic process
